Ledderhose disease
Homo sapiens, Enrichr library Rare Diseases AutoRIF ARCHS4 Predictions

Set type: genes associated with a disease
Resource: https://amp.pharm.mssm.edu/geneshot/

Genes (200):
LRP1, SEC61A1, ITPKC, FLNA, PLAUR, TNS2, SRC, GPR84, GNS, ITGB5, FOSL2, CD248, SOD3, RNF19B, AMPD3, LACTB, GAS6, CNOT12, CAVIN1, C1R, TOM1, CD274, CLCF1, SPSB1, CD63,
NDST1, MRC2, ADGRA2, NAGLU, SLC39A13, METRNL, TACC1, RASL11A, LAMB2, ADAMTS2, SMTN, CD40, IL1RN, SOD2, ANGPTL2, TRIP10, BMP1, EHD1, RAB35, IGFBP6, VASN, TNS3, FBLN2, CD151, ADAM9,
NEURL3, RGL1, VIM, PTX3, PLXND1, ENG, LAMP1, SQSTM1, ABTB2, ICAM1, ISLR, TGFBR2, SLC12A4, SBNO2, ZNFX1, EHD2, CCR5, MMP19, RRAS, NFKB1, DRAM1, TICAM1, PFKFB3, PIM3, EMP1,
SLAMF1, PHLDB1, SASH1, ARHGEF11, COL6A1, CTSA, OGFR, IL1B, SERPINB2, TBC1D2B, NINJ1, HELZ2, PML, HTRA1, IER3, LTBP2, NFKB2, TMEM63B, EHD4, LAMC1, NIBAN2, PARVA, EPAS1, RNH1, GRINA,
IL27, LGALS1, GSN, TAOK2, FMOD, SLAMF7, CD81, TFE3, MAPKAPK2, ARHGEF17, COL6A2, CD59, MAP3K6, SDF4, PPARD, MMP14, COL12A1, CXCL3, CCRL2, CHMP4B, PXDC1, ANXA5, TNFAIP2, TNXB, JCAD,
ADORA2A, PLXNB2, MAN2B2, GRN, LRRC32, COL16A1, FBLN5, FKBP9, RELB, MSC, PI16, GAA, GADD45B, IL10, OASL, TNS1, G0S2, RAB7B, CCL3L3, GRAMD1A, IRAK2, TNIP1, TNIP3, ACOD1, SOCS3,
NOTCH2, SPHK1, TLN1, PTPN1, ABCD1, CDC42BPB, INF2, MYOF, DENND5A, LAMA4, CTIF, SLIT3, BCL3, ACTN1, MGAT1, CHPF2, PLEKHM2, TNFSF9, PTGS2, PODN, ZC3H12A, ZDHHC5, SNX9, HIVEP2, CD44,
IL15RA, GPR137B, ARHGAP31, TRAF1, DHX58, ADAM33, TSPAN4, NIPAL4, ADM, RIPK1, NUCB1, PALM2AKAP2, TIMP2, EFEMP2, EVC, TMBIM1, SLC2A6, SQOR, MYH9, EMILIN1, STAT3, MXRA8, DDR2, CDKN1A, MYO1C
